Fuhrmann syndrome
Mus musculus, Alliance of Genome Resources disease annotations

A bone development disease that is characterized by bowing of the femora, aplasia or hypoplasia of the fibulae and poly-, oligo-, and syndactyly that has material basis in autosomal recessive inheritance of homozygous mutation in the Wnt family member 7A (WNT7A) gene on chromosome 3p25.

Identifier: DOID:0090067
Synonyms: FIBULAR APLASIA OR HYPOPLASIA, FEMORAL BOWING AND POLY-, SYN-, AND OLIGODACTYLY
Parent terms: is a autosomal recessive disease; is a bone development disease; is a syndrome; is a Congenital Foot Deformities; is a Congenital Hand Deformities
Evidence codes: IEA electronic annotation; TAS traceable author statement

Associated genes (1):
- Wnt7a (WNT family member 7A): implicated, TAS (Wnt7a<px-2J>) | implicated via orthology, IEA based on WNT7A (Hsa)
